Transcription factor: SATB2 (SATB homeobox 2)
Species: Homo sapiens
Database: ChEA3 tissue library, breast
Content: genes co-expressed with the factor in samples of this tissue

Co-expressed genes (300):
TAF8, KRT18P37, POLR2D, POLR1A, CD160, MORN4, ENPP6, GVINP2, MCM10, TSSC2, DISC1, TBPL2, PLD6, SLC22A20P, SPIN2B, RP5-961K14.2, HSPE1P27, PADI6, ORC2, C20orf144, HAMP, AC026248.1, SEC11A, SUGT1P3, RP11-302B13.5,
KRT18P33, SLC25A15P4, CT476828.11, CT476828.22, AC073135.3, PRKCA, RP5-935K16.2, RP11-79P5.10, AP000641.1, SPIN2A, OR10D4P, KRT18P7, RP3-509I19.1, ESRRAP2, RP11-429P3.2, VPS33B, MRPL50P1, UPRT, PTP4A1P7, CTD-2568A17.1, RP11-673D15.8, BOLA2P2, GAB4, ZNF847P, CSNK1A1P3,
ATP6V1G1P7, XXBAC-BPG13B8.11, RP11-688D15.2, AIMP1P1, RP11-193H5.9, RTN3P1, MAS1LP1, AE000659.41, NDUFA5P9, ZNF725P, TRAV15, OR56A4, DHRS4, RIPK3, OR9I3P, AC004854.5, IL4, RP11-641C17.2, ZNF726, KRT18P51, AC009060.2, AKR1B1P8, FRG2EP, LMNTD1, TAS2R43,
CLUHP10, RPS7P9, DNAJA1P6, NCR2, AP000936.5, DEPDC4, AMDHD1, AC114812.9, FRG2C, AC079448.1, RP11-551L14.4, ARMS2, PABIR3, RP11-193H5.7, RP11-57B24.1, FUT1, RARRES2P10, FRG2B, AL137860.1, RP11-616M22.10, ZNF596, FBLN7, RP11-170L3.7, MAGEB6, RRAS,
SYF2P2, KRT18P6, AC136352.3, TUNAR, GAPDHP50, HMGN2P11, NKAPP1, PNLIP, FAM178B, GTPBP10, NAP1L6P, ILDR2, STAMBPL1, CTA-242H14.1, ST13P15, CTC-539A10.7, HNRNPA3P12, RNGTTP1, TIMM23B, OR5AP2, LCA5L, RPL29P11, HTR3B, RP11-757O6.6, FAM221A,
MCFD2, PCBP3, RP11-270F18.2, FGF5, LRRC34, BBS5, VN1R68P, OR2L8, ZSCAN12, C1QA, OR4F13P, C2CD3, RARRES2P11, UTS2B, METTL2A, RP11-301G23.1, GRIK2, SCN10A, IKBIP, LSM11, RP11-307A17.2, NRXN3, HSCB, RP11-359H18.2, CFAP97D1,
RNF11P2, EFL1P1, RIOK2, AASS, HNRNPA3P5, TCF23, CLUHP5, DLEU1, RNASE10, WDR12, TRIM6, AC007395.4, ATP5F1AP10, MTCYBP14, CNIH3, CPSF4, AC078899.3, ZNF791, ECD, PNMA2, MICB, PRKG2, RP4-701O16.5, GPRASP3, LYRM7,
PHLPP2, KRT18P35, TCP11L2, MSANTD1, ASB11, AC092798.2, GYPE, ZCCHC4, GPR135, DRGX, UBE2L5, TAS2R4, AFG1L, LINC02210, CTD-2192J16.17, RGS17, ALOX15, RP11-763B22.11, RP11-565P22.6, AP006285.1, AP006285.2, CEACAMP9, MYT1L, HEMK2, MPHOSPH9,
SGO2, CEP97, CA14, RP11-404K5.2, RP11-114G11.3, LINC02693, DPY19L3, TYW5, FRG2FP, MARCHF4, PTCD2, DHODH, PKD2L2, SGTB, DNMBP, RNASEL, ACTG1P9, PCNX4, RGR, STPG1, RP5-1198O20.5, C3orf18, RP11-1109M24.14, HNF1A, ST8SIA5,
AC136289.1, UNC45B, KRT18P22, CH17-164J11.1, DDC, SEC14L6, SLC6A7, ZNF321P, PCSK2, FXN, RP11-629O4.1, CTD-2554C21.2, RAD9B, RP11-809N15.3, KHDC1, ZNF723, PSTK, CALN1, RP11-58E21.1, USP29, NMT2, ZNF483, NDE1P2, ZNF100, FNBP4,
NOM1, ZNF470, CHCHD3P2, GSG1, ACBD7, DYTN, MTX3, POLN, ZNF799, ESCO2, MED17, INSL6, DENND10, ZFPM2, MITF, RP11-820K3.3, PDE10A, CGAS, NUDT6, ZNF619, AC016712.1, SLC25A30, PSPN, MYL10, TCEANC2,
FAM47E, AB019441.29, DCTD, DIAPH3, SIMC1, SKA1, H4C16, HASPIN, SLC71A3P, TMEM196, ACSBG1, GINS4, NUP35, C16orf95, FOXL2NB, RP11-79E3.1, ARX, FADS1, CATSPER2, CIBAR1P2, AC138517.6, AC009963.6, ARHGAP22, DCX, ELOCP33
